mitochondrion (part 2 of 2)
Rattus norvegicus, Gene Ontology annotations

A semiautonomous, self replicating organelle that occurs in varying numbers, shapes, and sizes in the cytoplasm of virtually all eukaryotic cells. It is notably the site of tissue respiration.

Identifier: GO:0005739
Synonyms: mitochondria
Parent terms: is a intracellular membrane-bounded organelle; part of cytoplasm
Child terms with annotated genes: mitochondrial envelope (833); mitochondrial matrix (422); mitochondrial protein-containing complex (169)
Aspect: cellular component
Evidence codes: EXP inferred from experiment; IBA biological aspect of ancestor; IDA direct assay; IEA electronic annotation; IMP mutant phenotype; ISO sequence orthology; ISS sequence or structural similarity; NAS non-traceable author statement; TAS traceable author statement

Genes annotated directly: located in, ISS; ISO, continued:
- Tp53 (tumor protein p53)
- Golph3 (golgi phosphoprotein 3)
- Src (SRC proto-oncogene, non-receptor tyrosine kinase)
- Abcb7 (ATP binding cassette subfamily B member 7)
- Aqp8 (aquaporin 8)
- Mims1 (mitochondrial inner membrane scaffold 1)
- Plaat3 (phospholipase A and acyltransferase 3)
- Mtarc2 (mitochondrial amidoxime reducing component 2)
- Dctpp1 (dCTP pyrophosphatase 1)
- Bckdhb (branched chain keto acid dehydrogenase E1 subunit beta)
- Atg9a (autophagy related 9A)

Genes annotated directly: located in, ISS; IEA; ISO (86):
- Mrpl36 (mitochondrial ribosomal protein L36)
- Ssbp1 (single stranded DNA binding protein 1)
- Kank2 (KN motif and ankyrin repeat domains 2)
- Oas1a (2'-5' oligoadenylate synthetase 1A)
- Trim39 (tripartite motif-containing 39)
- Mrpl16 (mitochondrial ribosomal protein L16)
- Acsm3 (acyl-CoA synthetase medium-chain family member 3)
- Aldh7a1 (aldehyde dehydrogenase 7 family, member A1)
- Ddx1 (DEAD-box helicase 1)
- Pi4k2a (phosphatidylinositol 4-kinase type 2 alpha)
- Gstp1 (glutathione S-transferase pi 1)
- Stk11 (serine/threonine kinase 11)
- Tmem135 (transmembrane protein 135)
- Fbxo7 (F-box protein 7)
- Yme1l1 (YME1-like 1 ATPase)
- Nlrp3 (NLR family, pyrin domain containing 3)
- Atg4b (autophagy related 4B, cysteine peptidase)
- Hsp90aa1 (heat shock protein 90 alpha family class A member 1)
- Fkbp4 (FKBP prolyl isomerase 4)
- Pus1 (pseudouridine synthase 1)
- Mrps7 (mitochondrial ribosomal protein S7)
- Supv3l1 (Suv3 like RNA helicase)
- Gimap8 (GTPase, IMAP family member 8)
- Slc39a9 (solute carrier family 39, member 9)
- Fhit (fragile histidine triad diadenosine triphosphatase)
- Mrps31 (mitochondrial ribosomal protein S31)
- Ltap1 (lipid transport auxiliary protein 1)
- Scp2 (sterol carrier protein 2)
- Mrpl9 (mitochondrial ribosomal protein L9)
- Coq8a (coenzyme Q8A)
- Thg1l (tRNA-histidine guanylyltransferase 1-like)
- Bnip3 (BCL2 interacting protein 3)
- Pyurf (PIGY upstream open reading frame)
- Rxra (retinoid X receptor alpha)
- Bcl2l10 (Bcl2-like 10)
- Tsc22d1 (TSC22 domain family, member 1)
- Aass (aminoadipate-semialdehyde synthase)
- Prkcd (protein kinase C, delta)
- Dhx30 (DExH-box helicase 30)
- Slc35f6 (solute carrier family 35, member F6)
- Hif3a (hypoxia inducible factor 3 subunit alpha)
- Myoc (myocilin)
- Psen1 (presenilin 1)
- Uba1 (ubiquitin-like modifier activating enzyme 1)
- Mrpl3 (mitochondrial ribosomal protein L3)
- Smad5 (SMAD family member 5)
- Pycr2 (pyrroline-5-carboxylate reductase 2)
- Dhrs4 (dehydrogenase/reductase 4)
- Rps6kb1 (ribosomal protein S6 kinase B1)
- Mrpl2 (mitochondrial ribosomal protein L2)
- Myg1 (MYG1 exonuclease)
- Ppp1cc (protein phosphatase 1 catalytic subunit gamma)
- Rala (RAS like proto-oncogene A)
- Ralbp1 (ralA binding protein 1)
- Mrs2 (magnesium transporter MRS2)
- Prkaca (protein kinase cAMP-activated catalytic subunit alpha)
- Kansl3 (KAT8 regulatory NSL complex subunit 3)
- Mrps26 (mitochondrial ribosomal protein S26)
- Mapk10 (mitogen activated protein kinase 10)
- Samm50 (SAMM50 sorting and assembly machinery component)
- Cdk1 (cyclin-dependent kinase 1)
- Uqcc2 (ubiquinol-cytochrome c reductase complex assembly factor 2)
- Huwe1 (HECT, UBA and WWE domain containing E3 ubiquitin protein ligase 1)
- Clpx (caseinolytic mitochondrial matrix peptidase chaperone subunit X)
- Pfdn2 (prefoldin subunit 2)
- Dynll1 (dynein light chain LC8-type 1)
- Pnpla8 (patatin like domain 8, phospholipase A2)
- Mrpl38 (mitochondrial ribosomal protein L38)
- Dhtkd1 (dehydrogenase E1 and transketolase domain containing 1)
- Hat1 (histone acetyltransferase 1)
- Mrpl11 (mitochondrial ribosomal protein L11)
- Ppp6c (protein phosphatase 6, catalytic subunit)
- Chchd4 (coiled-coil-helix-coiled-coil-helix domain containing 4)
- Mbtps1 (membrane-bound transcription factor peptidase, site 1)
- Clu (clusterin)
- Nrdc (nardilysin convertase)
- Mrpl17 (mitochondrial ribosomal protein L17)
- Ttc5 (tetratricopeptide repeat domain 5)
- Immt (inner membrane mitochondrial protein)
- Mrpl46 (mitochondrial ribosomal protein L46)
- Ndufs1 (NADH:ubiquinone oxidoreductase core subunit S1)
- Polg (DNA polymerase gamma, catalytic subunit)
- Nr4a1 (nuclear receptor subfamily 4, group A, member 1)
- Bok (BCL2 family apoptosis regulator BOK)
- Khdc3 (KH domain containing 3, subcortical maternal complex member)
- Mrpl23 (mitochondrial ribosomal protein L23)

Genes annotated directly: located in, IEA (111):
Bmp8b, Ndufb4, ENSRNOG00000067646, Phb1l1, Acbd3, Rrm1, Atp5f1c, Sult1c2, Glul, LOC134486562, Casp1, Ndufb3, Kcnq2, ENSRNOG00000062699, LOC120099907, Sesn2, Ndufb4l3, Anxa6, Agmat, Glod4, ENSRNOG00000066253, Aurkaip1, Ndufb1, Lyrm1, Mir451a,
Sdhaf4, Pet100, Mrpl1, Abl1, LOC120093086, Taf3, Lyrm9, Sult1c2al1, Ralbp1l1, Etnppl, Tars2, Cck, Ndufb4l1, Dnaja1, Gfm2, Atp5f1e, Ndufa2, Mtus1, LOC120094308, AABR07005775.1, Podn, Cfh, Sult1c2a, Ndufb3l2, Abhd18,
Hsd17b8, Acsm5, LOC120101654, Rsad1, Mutyh, Col6a1, Hcls1, Bmp8a, Ndufb10, Ndufb7, Apex2l1, Rtn4ip1, Mrpl52, Cyp11b2l1, Sgk1, Glyatl3, Grin2a, Cyp11b1, Oxct2a, Lyrm7, AABR07001519.1, Ptcd1, Brinp3, LOC134480324, AABR07043897.1,
Bcl2a1, Ppp2r2b, LOC134480322, Atp2a1, Samd9l2, Kcnq3, Mrpl41l1, LOC120094797, Ndufb3l1, Atp5mj, Vars2, Glyatl1, Chchd5, Ralbp1l3, Yjefn3, Apool2, Ndufb3l3, Kiaa1755, Acsf2, Ndufb4l4, Dhx32, Rrm2b, Cyp24a1, Pdzd8, Akr7a2,
Chchd4l1, Arl2bp, Mapk12, ENSRNOG00000066493, Sco2, Fam72a, LOC100361879, Grin1, Atp23, Uri1, Mtx1

Genes annotated directly: is active in, IBA | located in, IEA; ISO (146):
Abhd11, Acad8, Acadm, Acod1, Acot9, Acsf3, Acsl5, Adck2, Ado, Adprs, Aifm1, Aifm3, Alas1, Aldh1l2, Aldh6a1, Amt, Antkmt, Araf, Armc10, Armcx2, Armcx3, Atad3a, Atp5me, Atp5mg, Atp5po,
Auh, Bbc3, Bcl2l11, Bco2, Bri3bp, C9h2orf69, Cars2, Casp8ap2, Ccdc90b, Cmc2, Cmpk2, Coq3, Coq6, Cox10, Coxfa4l2, Cpt1a, Cpt2, Cyc1, Dars2, Dbt, Ddx28, Decr1, Diablo, Diablol1, Dlat,
Dmgdh, Dnaja3, Echs1, Etfa, Etfb, Etfrf1, Flvcr1, Ftmt, Gatb, Gatc, Glrx2, Gpd2, Gstk1, Gtpbp8, Hadh, Hars2, Hax1, Hibch, Hint2, Hmgcs2, Htra2, Iars2, Ide, Idh1, Idh2,
Isca2, Ivd, Kars1, L2hgdh, Lactb, Lipt2, Lyrm4, Maip1, Malsu1, Mcat, Mccc2, Mdh2, Mmut, Mpv17, Mrm1, Mrm2, Mrpl33, Mrpl35, Mrps23, Mrps27, Mterf4, Mtfr2, Mtg1, Mtpap, Mul1,
Myl10, Nars2, Naxe, Ndufab1, Ndufaf1, Ndufaf2, Ndufaf4, Nfu1, Nlrx1, Nmnat3, Nxnl1, Ogdh, Opa3, Otc, Oxct1, Oxct2b, Oxsm, Pdf, Phb1, Pnpt1, Prodh1, Ptges2, Qrsl1, Rab38, Rmdn3,
Rnaseh1, Sars2, Slc25a1, Slc25a23, Slc25a24, Slc25a42, Slc27a3, Sod2, Sqor, Stoml2, Tcaim, Tmem126b, Tmem223, Tmlhe, Triap1, Trmu, Tst, Tusc2, Ung, Uqcc6, Uqcrc2

Genes annotated directly: is active in, IBA (88):
- Acaca (acetyl-CoA carboxylase alpha)
- Acad11 (acyl-CoA dehydrogenase family, member 11)
- Acss1 (acyl-CoA synthetase short-chain family member 1)
- Ak2 (adenylate kinase 2)
- Akr1b7 (aldo-keto reductase family 1, member B7)
- Aldh1l1 (aldehyde dehydrogenase 1 family, member L1)
- Arglu1 (arginine and glutamate rich 1)
- Bcat1 (branched chain amino acid transaminase 1)
- Cat (catalase)
- Ckmt2 (creatine kinase, mitochondrial 2)
- Clpb (ClpB family mitochondrial disaggregase)
- Coq10a (coenzyme Q10A)
- Coq10b (coenzyme Q10B)
- Cox7b (cytochrome c oxidase subunit 7B)
- Cox7b2 (cytochrome c oxidase subunit 7B2)
- Cox7c (cytochrome c oxidase subunit 7C)
- Cox7cl1 (cytochrome c oxidase subunit 7C like 1)
- Cox8a (cytochrome c oxidase subunit 8A)
- Cox8b (cytochrome c oxidase, subunit VIIIb)
- Coxfa4l3 (cytochrome c oxidase associated subunit FA4L3)
- Cyb5r1 (cytochrome b5 reductase 1)
- Cyb5r2 (cytochrome b5 reductase 2)
- Cyb5r3 (cytochrome b5 reductase 3)
- Cyp1a1 (cytochrome P450, family 1, subfamily a, polypeptide 1)
- Cyp1a2 (cytochrome P450, family 1, subfamily a, polypeptide 2)
- Cyp27a1 (cytochrome P450, family 27, subfamily a, polypeptide 1)
- Cyp27b1 (cytochrome P450, family 27, subfamily b, polypeptide 1)
- Dck (deoxycytidine kinase)
- Dok4 (docking protein 4)
- ENSRNOG00000062879
- ENSRNOG00000064101
- ENSRNOG00000068011
- ENSRNOG00000068651
- Gcat (glycine C-acetyltransferase)
- Guf1 (GTP binding elongation factor GUF1)
- Gykl1 (glycerol kinase-like 1)
- Hagh (hydroxyacyl glutathione hydrolase)
- Higd1al1 (HIG1 hypoxia inducible domain family, member 1A like 1)
- Higd1c (HIG1 hypoxia inducible domain family, member 1C)
- Higd2al1 (HIG1 hypoxia inducible domain family, member 2A-like 1)
- Htatip2 (HIV-1 Tat interactive protein 2)
- Kyat3 (kynurenine aminotransferase 3)
- Ldha (lactate dehydrogenase A)
- Ldhal6b (lactate dehydrogenase A-like 6B)
- Ldhb (lactate dehydrogenase B)
- Ldhc (lactate dehydrogenase C)
- Letm2 (leucine zipper and EF-hand containing transmembrane protein 2)
- Maob (monoamine oxidase B)
- Mix23 (mitochondrial matrix import factor 23)
- Mpv17l2 (MPV17 mitochondrial inner membrane protein like 2)
- Msto1 (misato mitochondrial distribution and morphology regulator 1)
- mt-Co3 (cytochrome c oxidase III, mitochondrial)
- mt-Nd6 (NADH dehydrogenase 6, mitochondrial)
- Mtch2 (mitochondrial carrier 2)
- Mtfr1l (mitochondrial fission regulator 1-like)
- Mthfd2l (methylenetetrahydrofolate dehydrogenase (NADP+ dependent) 2-like)
- Mtres1 (mitochondrial transcription rescue factor 1)
- Ndufaf6 (NADH:ubiquinone oxidoreductase complex assembly factor 6)
- Nif3l1 (NGG1 interacting factor 3 like 1)
- Nme1 (NME/NM23 nucleoside diphosphate kinase 1)
- Nme2 (NME/NM23 nucleoside diphosphate kinase 2)
- Nme3 (NME/NM23 nucleoside diphosphate kinase 3)
- Ogdhl (oxoglutarate dehydrogenase L)
- Pars2 (prolyl-tRNA synthetase 2, mitochondrial)
- Pccb (propionyl-CoA carboxylase subunit beta)
- Pck1 (phosphoenolpyruvate carboxykinase 1)
- Pde12 (phosphodiesterase 12)
- Pdk1 (pyruvate dehydrogenase kinase 1)
- Pdk4 (pyruvate dehydrogenase kinase 4)
- Pnpo (pyridoxamine 5'-phosphate oxidase)
- Pptc7 (protein phosphatase targeting COQ7)
- Rab11fip5 (RAB11 family interacting protein 5)
- Rars2 (arginyl-tRNA synthetase 2, mitochondrial)
- Rfk-ps3 (riboflavin kinase, pseudogene 3)
- Rmdn1 (regulator of microtubule dynamics 1)
- Rmdn2 (regulator of microtubule dynamics 2)
- Secisbp2l (SECIS binding protein 2-like)
- Slc25a36l1 (solute carrier family 25 (pyrimidine nucleotide carrier ), member 36-like 1)
- Slc25a38 (solute carrier family 25, member 38)
- Slc25a39 (solute carrier family 25, member 39)
- Slc25a40 (solute carrier family 25, member 40)
- Slc25a47 (solute carrier family 25, member 47)
- Snph (syntaphilin)
- Taf7 (TATA-box binding protein associated factor 7)
- Tmem186l1 (transmembrane protein 186l1)
- Trafd1 (TRAF type zinc finger domain containing 1)
- Txnrd1 (thioredoxin reductase 1)
- Uqcc1 (ubiquinol-cytochrome c reductase complex assembly factor 1)

Genes annotated directly: is active in, IBA | located in, IEA; ISS; ISO (8):
Pisd, Trmt10c, Sdhaf1, Sdhaf2, Mrpl37, Chchd6, Glyat, Atp5if1

Genes annotated directly: is active in, IEA; ISO (8):
- Mettl15 (methyltransferase 15, mitochondrial 12S rRNA N4-cytidine)
- Neurl4 (neuralized E3 ubiquitin protein ligase 4)
- Trmt1 (tRNA methyltransferase 1)
- Traf3ip3 (TRAF3 interacting protein 3)
- Selenon (selenoprotein N)
- Mfsd8 (major facilitator superfamily domain containing 8)
- Casp9 (caspase 9)
- Micu3 (mitochondrial calcium uptake 3)

Genes annotated directly: is active in, IBA | located in, ISO (45):
Acadl, Acads, Afg1l, Akr1b10, Bola1, Cdk5rap1, Ckmt1, Coq4, Cox6b1, Cox8c, Depp1, Dld, Fam162a, Fdx1, Gpam, Gpat2, Heatr1, Higd1a, Hmgcl, Kynu, Letm1, Maoa, Mccc1, Metap1d, Mtg2,
Mto1, Ndufs4, Ngrn, Nipsnap1, Pc, Pcca, Pdk2, Pgam5, Pts, Secisbp2, Slc25a19, Slc25a36, Slc25a48, Slc25a51l1, Slc25a52, Smim26, Sphkap, Timmdc1, Tomm34, Yars2

Genes annotated directly: is active in, IBA | located in, ISS; ISO (7):
- Slc25a15 (solute carrier family 25 member 15)
- Slc25a29 (solute carrier family 25 member 29)
- Coa8 (cytochrome c oxidase assembly factor 8)
- Tufm (Tu translation elongation factor, mitochondrial)
- Acadsb (acyl-CoA dehydrogenase, short/branched chain)
- Slc25a51 (solute carrier family 25, member 51)
- Tmem186 (transmembrane protein 186)

Genes annotated directly: is active in, IBA; IEA; ISO | located in, IEA; ISO (4):
- Trit1 (tRNA isopentenyltransferase 1)
- Tk2 (thymidine kinase 2)
- Aldh18a1 (aldehyde dehydrogenase 18 family, member A1)
- Hccs (holocytochrome c synthase)

Genes annotated directly: is active in, IBA; ISO | located in, IEA; ISO (4):
- Lias (lipoic acid synthetase)
- Mrpl45 (mitochondrial ribosomal protein L45)
- Fdx2 (ferredoxin 2)
- Sdha (succinate dehydrogenase complex flavoprotein subunit A)

Genes annotated directly: located in, IEA; ISS; ISO (4):
Ak3, Hadha, Mrps25, Prorp

Genes annotated directly: is active in, ISO | located in, ISO (13):
- Mims2 (mitochondrial inner membrane scaffold 2)
- Kansl1 (KAT8 regulatory NSL complex subunit 1)
- Aldh4a1 (aldehyde dehydrogenase 4 family, member A1)
- Cox7a2l (cytochrome c oxidase subunit 7A2 like)
- Pdhb (pyruvate dehydrogenase E1 subunit beta)
- Irgm (immunity-related GTPase M)
- Mettl8 (methyltransferase 8, tRNA N3-cytidine)
- Nln (neurolysin)
- Micu1 (mitochondrial calcium uptake 1)
- Vps13a (vacuolar protein sorting 13 homolog A)
- Bcl2l13 (Bcl2-like 13)
- Ndufv2 (NADH:ubiquinone oxidoreductase core subunit V2)
- Cox17 (cytochrome c oxidase copper chaperone COX17)

Genes annotated directly: is active in, ISO (9):
Abcc9, Arhgap26, Cnr1, Ddx3x, Foxk2, Hmga1, Ifi27, Lypla1, Vps54

Genes annotated directly: is active in, IBA; ISO | located in, IEA (4):
Atpaf1, Lipt1, Prodh2, Suclg1

Genes annotated directly: is active in, ISO | located in, IEA; ISO (14):
Ndufs6, Pck2, mt-Co1, Tafazzin, Glrx5, Sucla2, Bola3, Sdhd, Hspd1, Sirt3, Card19, Star, Trnt1, Tomm20

Genes annotated directly: is active in, IBA; ISO | located in, ISO (6):
- Crls1 (cardiolipin synthase 1)
- Ptpmt1 (protein tyrosine phosphatase, mitochondrial 1)
- Aldh1b1 (aldehyde dehydrogenase 1 family, member B1)
- Higd2a (HIG1 hypoxia inducible domain family, member 2A)
- Gstz1 (glutathione S-transferase zeta 1)
- Dnlz (DNL-type zinc finger)

Genes annotated directly: located in, ISS; IEA (9):
- Fads1 (fatty acid desaturase 1)
- Dhx36 (DEAH-box helicase 36)
- Dmac2l (distal membrane arm assembly component 2 like)
- Ddx21 (DExD-box helicase 21)
- Acsm2 (acyl-CoA synthetase medium-chain family member 2)
- Dmac2 (distal membrane arm assembly component 2)
- Ppp3r2 (protein phosphatase 3, regulatory subunit B, beta)
- Fahd2a (fumarylacetoacetate hydrolase domain containing 2A)
- Dna2 (DNA replication helicase/nuclease 2)

Genes annotated directly: colocalizes with, IEA | located in, ISO (4):
Foxo3, Dgat2, Smurf1, Cend1

Genes annotated directly: is active in, ISO | located in, ISS; IEA; ISO (4):
Hadhb Kat8 Mavs Nudt6

Shown not to apply (21):
- Abcb6 : located in, ISO
- Afg2a : located in, ISO
- Agt (angiotensinogen): located in, IDA PMID:23959064
- Asah2 : located in, IDA PMID:15123644
- Atcay : located in, ISO
- Azin2 : located in, ISO
- Bdh2 (3-hydroxybutyrate dehydrogenase 2): located in, ISO
- Clcc1 (chloride channel CLIC-like 1): located in, NAS PMID:11279057
- Cpt1c (carnitine palmitoyltransferase 1c): located in, IDA PMID:18192268; ISO
- Dctpp1 : located in, ISO
- Mfhas1 (multifunctional ROCO family signaling regulator 1): located in, ISO
- Msrb3 : located in, ISO
- Naxd : located in, ISO
- Pif1 : located in, ISO
- Plin5 : colocalizes with, IDA PMID:21885430
- Sgpp1 (sphingosine-1-phosphate phosphatase 1): located in, ISO
- Slc9a6 (solute carrier family 9 member A6): located in, ISO
- Sparc (secreted protein acidic and cysteine rich): located in, ISO
- Stx17 : located in, ISO
- Syngr2 (synaptogyrin 2): located in, IDA PMID:9446595
- Tomm40 : located in, ISO

Complexes and other annotated entities (1):
- Mitochondrial isocitrate dehydrogenase complex (NAD+): located in, NAS PMID:14555658

Further genes annotated to more specific terms (292):
Ndufb11b, Dnajc30, Rnf185, Abcg2, Mpg, Bckdha, Mcm8, Nrp1, Slc22a14, Ccnb1, Hsd3b2, Dtymk, Stard13, Ndufc2, Rhbdd1, Brca1, mt-Nd5, Ndufa7, Pyroxd2, Sox10, Chdh, Vat1, Coa7, Dusp21, Misfa,
Cox18, Rbfa, Dusp18, Epha4, Slc25a35, Ndufa10l1, Acot11, Pla2g2a, ENSRNOG00000070717, Kmo, Hsd3b3, LOC120100611, Uqcc5, Tmem242, Ywhag, Top3a, mt-Atp6, mt-Nd1, Acsl3, Potec, Surf1, Fundc1, Vrk2, Uba52l1, Pi4kb,
Anxa1, Angel2, Cfl1, Slc8a3, LOC120093241, Timm8a2, Pgrmc1, Uqcr11l1, Bik, Ufl1, Elk1, Uqcr11, Gpt2, Plcd1, Rcc1l, Flvcr2, Primpol, Cox6a2, Tmem160, Ngb, Cyct, Rnf5, Ubiad1, Timm17b, Slc41a3,
Slc35a4, Slc1a3, Atp5mc3, Hsd3b5, Trmt5, Cyp2e1, Stard7, Lactb2, Prdx1, Slc29a3, Alpl, Stmp1, Slc30a2, Higd1b, Slc25a34, Rps3, Hsd3b1, Calm3, Trabd, Cyp2b1, Lyn, Prelid1, Tmx1, Gper1, Kcnk16,
Prelid3a, Timm22, Pla2g4b, Cox7a1, Ccar2, Flad1, Atxn3, Agpat4, Gtpbp6, Gtpbp10, Lrrc59, Mgst3l1, Tmem14a, Slc25a53, Mt3, Me3, Neu4, Rnaset2, Rnf135, Slc22a3, Ndufv1, Afg3l1, Timm10b, Tspo2, Sting1,
Coq2, Timm21, Vamp1, Sh3glb1, Ndufb2, Canx, Reep1, Pgk1l1, Atp5mc2l2, Fkbp10, Ndufa6, Dmd, Ggnbp1, Pebp1, Fundc2b, ENSRNOG00000066702, mt-Nd4l, Etfbkmt, Tmx2, Ppox, ENSRNOG00000066670, Dmpk, Atp5mgl3, LOC100361008, Tmem65,
Acsl6, Mettl17, Fndc1, Stat3, Them5, Gabbr1, Cabs1, Atp5mc2, Ccdc127, Calm2, Atp5mc2l1, Mgst3, Cebpzos, Dglucy, C8h11orf65, Trim14, Rhot1, Ptpn1, Znfx1, ENSRNOG00000069425, Prelid3b, Smim20, Atp5mc1, Dmac1, Grk2,
Cisd2, Timm13, Ndufa10, Ifi27l2a, Pgk1, Ndufs7, mt-Nd3, Spart, Slc25a5l1, Fech, LOC120094262, Casq1, Atf2, Gsdmd, Ndufa3, Pdpr, Hk3, Lgals3, Pln, Ttc9, Mapk8ip1, Asl, Uqcc4, Kcnk9, Dao,
Mettl4, Kif28, ENSRNOG00000062467, Immp2l, mt-Atp8, LOC120097699, Cyp2u1, Ubc, Pld6, Cdc25c, Pafah2, Mtnap1, Abcd1, Miso1, Adap2, Chchd7, ENSRNOG00000070267, Slc6a6, Nrgn, Pla2g4c, ENSRNOG00000065699, Smim30, Mlxip, Slc9b2, Mtor,
Pigbos1, Creb1, Mapkap1, Tomm20l, Cep89, Mthfs, Fbxl4, Pabpc5, Atpaf2, mt-Nd2, Gpr35, Lpin1, Pemt, Polq, Slc25a21, Calm1, Tmem177, Prnp, Mpc1l, Ndufaf3, Rps3l1, Snn, Hspd1l1, Nampt, Vps13d,
Ambp, Fdps, Bdnf, Slc27a1, Gk2, Ndufa5, Pin4, Bnip1, Cox4i2, Bdh1, Slmap, Mtfp1, Miga2, Atp5mc1l1, Angel1, Prelid2, Bloc1s1, Efhd1, Slc25a18, Slc25a33, Cyb5b, Tomm40l, Cox7a2, Cbr4, Spire1,
Haao, AABR07051831.1, Slc25a22, Cycsl2, Ccs, Atad1, LOC120097069, Slc25a11, Mcur1, Cbr2, Mocs1, Vps13c, Plec, Ikbke, Atp5mkl1, Fgr, Timm8b
